GO term: purine nucleotide metabolic process
Species: Caenorhabditis elegans
Database: Gene Ontology annotations
Description: The chemical reactions and pathways involving a purine nucleotide, a compound consisting of nucleoside (a purine base linked to a deoxyribose or ribose sugar) esterified with a phosphate group at either the 3' or 5'-hydroxyl group of the sugar.
Identifier: GO:0006163
Synonyms: purine nucleotide metabolism
Parent terms: is a nucleotide metabolic process; is a purine-containing compound metabolic process
Child terms with annotated genes: purine nucleotide biosynthetic process (93); purine nucleotide catabolic process (28); NADP+ metabolic process (11); purine ribonucleotide metabolic process (120); purine deoxyribonucleotide metabolic process (1); NAD+ metabolic process (19); cyclic purine nucleotide metabolic process (40)
Aspect: biological process
Evidence codes: IEA electronic annotation

Genes annotated directly (3):
- guk-1 (guanylate kinase): involved in, IEA
- gmpr-1 (GMP reductase): involved in, IEA
- prps-1 (ribose-phosphate diphosphokinase): involved in, IEA

Further genes annotated to more specific terms (149):
- mdh-1 (Malate dehydrogenase, cytoplasmic)
- aprt-1 (Adenine phosphoribosyltransferase)
- K02F3.2 (putative calcium-binding mitochondrial carrier K02F3.2)
- gcy-6 (Receptor-type guanylate cyclase gcy-6)
- gcy-5 (Receptor-type guanylate cyclase gcy-5)
- tald-1 (Transaldolase)
- F17C8.9 (Aspartate dehydrogenase domain-containing protein)
- Y57G11C.3 (Putative 6-phosphogluconolactonase)
- atp-6
- kmo-1 (Kynurenine 3-monooxygenase)
- tir-1 (ADP-ribosyl cyclase/cyclic ADP-ribose hydrolase;NAD(+) hydrolase tir-1;Sterile alpha and TIR motif-containing protein 1)
- ZC262.5 (Putative ATP synthase subunit epsilon, mitochondrial)
- hint-1 (Histidine triad nucleotide-binding protein 1)
- nmat-1 (Nicotinamide-nucleotide adenylyltransferase)
- pde-4 (Phosphodiesterase;putative 3',5'-cyclic-AMP phosphodiesterase pde-4)
- let-754 (Adenylate kinase)
- atp-1 (ATP synthase subunit alpha, mitochondrial)
- W04G3.5 (Ribose-phosphate pyrophosphokinase N-terminal domain-containing protein)
- pfk-1.1 (ATP-dependent 6-phosphofructokinase 1)
- gcy-1 (Receptor-type guanylate cyclase gcy-1)
- nmat-2 (Nicotinamide/nicotinic acid mononucleotide adenylyltransferase 2)
- gpd-2 (Glyceraldehyde-3-phosphate dehydrogenase 2)
- pnp-1 (Purine nucleoside phosphorylase)
- gcy-23 (Receptor-type guanylate cyclase gcy-23)
- gcy-25 (Receptor-type guanylate cyclase gcy-25)
- gpi-1 (Glucose-6-phosphate isomerase)
- figl-1 (AAA domain-containing protein;Fidgetin-like protein 1;Spastin/Vps4 C-terminal domain-containing protein)
- paic-1 (Phosphoribosylaminoimidazole-succinocarboxamide synthase)
- nnt-1 (NAD(P) transhydrogenase, mitochondrial)
- atic-1 (Bifunctional purine biosynthesis protein ATIC;Phosphoribosylaminoimidazolecarboxamide formyltransferase)
- R04F11.2 (ATP synthase F(0) complex subunit e, mitochondrial)
- acy-1 (adenylate cyclase)
- Y50E8A.6 (Glycerol-3-phosphate dehydrogenase)
- slc-25A18.2 (SLC (SoLute Carrier) homolog)
- enol-1 (Enolase)
- argk-1 (arginine kinase)
- exc-12 (Protein PNS1)
- acy-3 (adenylate cyclase)
- vha-13 (V-type proton ATPase catalytic subunit A)
- gcy-7 (Guanylate cyclase;Receptor-type guanylate cyclase gcy-7)
- pde-2 (putative 3',5'-cyclic phosphodiesterase pde-2)
- gcy-34 (Soluble guanylate cyclase gcy-34)
- T26E3.7 (ATPase F1/V1/A1 complex alpha/beta subunit nucleotide-binding domain-containing protein)
- unc-32 (V-type proton ATPase 116 kDa subunit a 1)
- gcy-35 (Guanylate cyclase domain-containing protein;Soluble guanylate cyclase gcy-35)
- gcy-18 (Receptor-type guanylate cyclase gcy-18)
- idh-1 (Isocitrate dehydrogenase)
- T22D1.3 (CBS domain-containing protein;Inosine-5'-monophosphate dehydrogenase)
- adk-1 (Adenosine kinase)
- F38B6.4 (Phosphoribosylglycinamide formyltransferase)
- asb-2 (ATP synthase F(0) complex subunit B2, mitochondrial)
- atp-5 (ATP synthase subunit d, mitochondrial)
- gcy-4 (Receptor-type guanylate cyclase gcy-4)
- hprt-1 (Hypoxanthine phosphoribosyltransferase)
- gcy-21 (Receptor-type guanylate cyclase gcy-21)
- gcy-9 (Receptor-type guanylate cyclase gcy-9)
- haao-1 (3-hydroxyanthranilate 3,4-dioxygenase)
- gpd-4 (Glyceraldehyde-3-phosphate dehydrogenase 4)
- parg-1 (Poly(ADP-ribose) glycohydrolase 1;poly(ADP-ribose) glycohydrolase)
- tpi-1 (Triosephosphate isomerase)
- idh-2 (Isocitrate dehydrogenase)
- hxk-3 (Phosphotransferase)
- atp-2 (ATP synthase subunit beta, mitochondrial)
- F38B2.4 (Adenylate kinase isoenzyme 1)
- nadk-1 (NAD(+) kinase)
- adss-1 (Adenylosuccinate synthetase)
- pfk-1.2 (ATP-dependent 6-phosphofructokinase 2)
- ppat-1 (Amidophosphoribosyltransferase)
- vha-10 (putative V-type proton ATPase subunit G)
- daf-11 (Receptor-type guanylate cyclase daf-11;guanylate cyclase)
- cox-5B (COX5B-domain-containing protein)
- mig-23 (Nucleoside-diphosphatase mig-23)
- rpia-1 (Probable-ribose 5-phosphate isomerase)
- ntp-1 (Nucleoside-triphosphatase ntp-1)
- ndx-9 (NAD(+) diphosphatase;NAD-capped RNA hydrolase ndx-9)
- spe-5 (V-type proton ATPase subunit B 2)
- ndx-4 (Bis(5'-nucleosyl)-tetraphosphatase)
- dcs-1 (5'-(N(7)-methyl 5'-triphosphoguanosine)-;m7GpppX diphosphatase)
- qns-1 (Glutamine-dependent NAD(+) synthetase;NAD/GMP synthase domain-containing protein)
- gcy-19 (Guanylate cyclase)
- asg-2 (putative ATP synthase subunit g 2, mitochondrial)
- gcy-15 (Receptor-type guanylate cyclase gcy-15)
- F08F8.7 (Ribulose-phosphate 3-epimerase)
- odr-1 (guanylate cyclase)
- gcy-32 (Soluble guanylate cyclase gcy-32)
- slc-25A18.1 (Mitochondrial glutamate carrier 1)
- gcy-11 (Receptor-type guanylate cyclase gcy-11)
- gpd-1 (Glyceraldehyde-3-phosphate dehydrogenase 1)
- Y82E9BR.3 (ATP synthase c subunit)
- gmps-1 (putative GMP synthase)
- F58F12.1 (ATP synthase subunit delta, mitochondrial)
- pyk-2 (Pyruvate kinase)
- gspd-1 (Glucose-6-phosphate 1-dehydrogenase)
- parg-2 (Poly(ADP-ribose) glycohydrolase 2)
- gpd-3 (Glyceraldehyde-3-phosphate dehydrogenase 3)
- gcy-29 (Receptor-type guanylate cyclase gcy-29)
- gcy-3 (Guanylate cyclase;Receptor-type guanylate cyclase gcy-3)
- F38E11.6 (Adenylate kinase)
- gpdh-3 (putative glycerol-3-phosphate dehydrogenase, mitochondrial)
- ZK673.2 (putative adenylate kinase isoenzyme ZK673.2)
- vha-12 (V-type proton ATPase subunit B 1)
- hpo-18 (ATP synthase subunit epsilon, mitochondrial)
- nadk-2 (NAD kinase 2, mitochondrial)
- magi-1 (Guanylate kinase;Membrane-associated guanylate kinase, WW and PDZ domain-containing protein 2;PDZ domain-containing protein)
- gcy-17 (Receptor-type guanylate cyclase gcy-17)
- pfas-1 (putative phosphoribosylformylglycinamidine synthase)
- aldo-1 (Fructose-bisphosphate aldolase 1)
- ndk-1 (Nucleoside diphosphate kinase)
- asb-1 (ATP synthase F(0) complex subunit B1, mitochondrial)
- apy-1 (Apyrase apy-1)
- sahd-1 (Deoxynucleoside triphosphate triphosphohydrolase sahd-1)
- ampd-1 (AMP deaminase)
- F13E6.2 (Adenylate kinase isoenzyme 5)
- gcy-33 (Soluble guanylate cyclase gcy-33;guanylate cyclase)
- asg-1 (putative ATP synthase subunit g 1, mitochondrial)
- gcy-22 (Receptor-type guanylate cyclase gcy-22)
- cyc-1 (Cytochrome c domain-containing protein)
- gcy-31 (Soluble guanylate cyclase gcy-31;guanylate cyclase)
- R53.4 (Putative ATP synthase subunit f, mitochondrial)
- gcy-28 (Receptor-type guanylate cyclase gcy-28)
- gcy-14 (Receptor-type guanylate cyclase gcy-14)
- pyk-1 (Pyruvate kinase)
- atp-3 (Oligomycin sensitivity conferral protein)
- ntfc-1 (Cytosolic purine 5'-nucleotidase)
- acy-2 (adenylate cyclase)
- atp-4 (ATP synthase-coupling factor 6, mitochondrial)
- Y69A2AR.18 (F-ATPase gamma subunit)
- gcy-27 (Receptor-type guanylate cyclase gcy-27)
- acy-4 (adenylate cyclase)
- hxk-2 (Phosphotransferase)
- ipgm-1 (2,3-bisphosphoglycerate-independent phosphoglycerate mutase)
- gcy-36 (Soluble guanylate cyclase gcy-36)
- hxk-1 (Phosphotransferase)
- T25B9.9 (6-phosphogluconate dehydrogenase, decarboxylating)
- C50D2.7 (putative ADP-dependent glucokinase)
- pps-1 (Sulfate adenylyltransferase)
- R05D3.6 (Putative ATP synthase subunit epsilon, mitochondrial)
- adsl-1 (Adenylosuccinate lyase)
- pgk-1 (putative phosphoglycerate kinase)
- kynu-1 (Kynureninase)
- gcy-13 (Receptor-type guanylate cyclase gcy-13)
- nprt-1 (Nicotinate phosphoribosyltransferase)
- gcy-8 (Receptor-type guanylate cyclase gcy-8)
- aldo-2 (Fructose-bisphosphate aldolase 2)
- gcy-37 (Soluble guanylate cyclase gcy-37)
- gcy-20 (Receptor-type guanylate cyclase gcy-20)
- gcy-12 (Receptor-type guanylate cyclase gcy-12)
- dlg-1 (Disks large homolog 1)
- uda-1 (Nucleoside-diphosphatase uda-1)
